Phenotype: Rudimentary fibula
Species: Homo sapiens
Database: Human Phenotype Ontology gene annotations
Description: Absent or nearly absent fibula. (Does not include aplastic)
Identifier: HP:0006381
Synonyms: Rudimentary to absent fibulae; Small to absent calf bone; Small to absent fibula
Parent terms: is a Fibular hypoplasia

Genes with this phenotype in their diseases (2):
- FLNA (filamin A): otopalatodigital syndrome type 2 (OMIM:304120)
- SHOX (SHOX homeobox): Langer mesomelic dysplasia (OMIM:249700)
